Organism: Homo sapiens
Source: miEAA, NPInter mature

microRNAs (7):
hsa-miR-106a-3p hsa-miR-106b-3p hsa-miR-1224-3p hsa-miR-143-3p hsa-miR-214-5p hsa-miR-4770 hsa-miR-6088

microRNA set: NONHSAG049016
